Gene set: Rhabdomyosarcoma
Species: Homo sapiens
Database: Enrichr library MAGMA Drugs and Diseases
Set type: genes mapped to variants associated with a trait
Resource: https://github.com/nybell/drugsets/tree/main/DATA/GENESETS

Genes (17):
- ALOX15 (arachidonate 15-lipoxygenase)
- APEX1 (apurinic/apyrimidinic endodeoxyribonuclease 1)
- AR (androgen receptor)
- CYP1A2 (cytochrome P450 family 1 subfamily A member 2)
- CYP2D6 (cytochrome P450 family 2 subfamily D member 6 (gene/pseudogene))
- CYP3A4 (cytochrome P450 family 3 subfamily A member 4)
- EHMT2 (euchromatic histone lysine methyltransferase 2)
- ESR1 (estrogen receptor 1)
- HTT (huntingtin)
- NR3C1 (nuclear receptor subfamily 3 group C member 1)
- POLR2A (RNA polymerase II subunit A)
- PPARD (peroxisome proliferator activated receptor delta)
- RECQL (RecQ like helicase)
- RORC (RAR related orphan receptor C)
- RXRA (retinoid X receptor alpha)
- THRB (thyroid hormone receptor beta)
- VDR (vitamin D receptor)
